Gene list: cellular response to sterol depletion
Species: Homo sapiens
Database: Harmonizome dataset GO Biological Process Annotations 2025
Description: Any process that results in a change in state or activity of a cell (in terms of movement, secretion, enzyme production, gene expression, etc.) as a result of a stimulus indicating deprivation of sterols. Sterols are a group of steroids characterized by the presence of one or more hydroxyl groups and a hydrocarbon side-chain in the molecule. (Gene Ontology, GO_0071501)
Link: http://amigo.geneontology.org/amigo/term/GO:0071501
Set type: biological process
Association: gene-biological process associations from curated gene annotations
Measurement: association by literature curation

Genes (9):
ARHGEF10L, ERLIN1, ERLIN2, INSIG1, INSIG2, NPC1L1, SCAP, SREBF1, SREBF2
